Organism: Homo sapiens
Source: Harmonizome dataset GO Biological Process Annotations 2025
Set type: biological process
Association: gene-biological process associations from curated gene annotations
Measurement: association by literature curation

Genes (12):
C12orf57 CHRNB2 EPHA4 EPHB1 GLI2 KIFBP MYCBP2 NFIB PAFAH1B1 SPTBN4 SZT2 TSKU

Gene set: central nervous system projection neuron axonogenesis
Generation of a long process of a CNS neuron, that carries efferent (outgoing) action potentials from the cell body towards target cells in a different central nervous system region. (Gene Ontology, GO_0021952)
Link: http://amigo.geneontology.org/amigo/term/GO:0021952
